GOCC_CYTOPLASMIC_SIDE_OF_ENDOSOME_MEMBRANE
Homo sapiens, MSigDB 2026.2.Hs, GO cellular component

cytoplasmic side of endosome membrane

Exact source: GO:0010009

Members (8):
- CDIP1 (cell death inducing p53 target 1)
- LITAF (lipopolysaccharide induced TNF factor)
- LITAFD (LITAF domain containing)
- MICALL1 (MICAL like 1)
- RAB21 (RAB21, member RAS oncogene family)
- RAB5A (RAB5A, member RAS oncogene family)
- SNX5 (sorting nexin 5)
- STARD3 (StAR related lipid transfer domain containing 3)
